Organism: Homo sapiens
Source: DSigDB
Evidence: text mining of abstracts

Genes named with it (7):
- TSPAN1 (tetraspanin 1): PMID 24013186, 24013186, 21317369, 21317369, 21317369
- HPCA (hippocalcin): PMID 23913004, 23913004, 23913001, 24866132, 24758183
- CPB1 (carboxypeptidase B1): PMID 24472523, 21249615, 24866132, 24866132, 24285684, 24285684
- ATP1B1 (ATPase Na+/K+ transporting subunit beta 1): PMID 20391342, 20656486, 23946277, 23416519, 23416519, 24082052
- KCNJ14 (potassium inwardly rectifying channel subfamily J member 14): PMID 22252394, 23946277, 24506072, 23913004, 23913001, 24175075
- ATP1A1 (ATPase Na+/K+ transporting subunit alpha 1): PMID 23946277, 23913004, 23416519, 24866132, 24758183, 24082052
- RPL22 (ribosomal protein L22): PMID 21941021, 24880223, 19912507, 21470394, 22784814, 20176736

Compound: Sodium 4-aminosalicylate
